Organism: Homo sapiens
Source: Rat Genome Database disease ontology annotations
Evidence codes: IAGP association of genotype and phenotype; ISS sequence or structural similarity

Genes annotated directly (2):
- PMM2 (phosphomannomutase 2): IAGP from ClinVar PMID:10386614; IAGP from ClinVar PMID:10571956; IAGP from ClinVar PMID:11058896; 3 more
- ALG1 (ALG1 chitobiosyldiphosphodolichol beta-mannosyltransferase): IAGP from ClinVar PMID:17576681

Further genes annotated to more specific terms (39):
ALG10, ALG11, ALG12, ALG13, ALG2, ALG3, ALG6, ALG8, ALG9, AP4E1, ATP6AP1, ATP6V0A2, CACNA1D, DDOST, DHRSX, DICER1, DOLK, DPAGT1, DPH1, DPM1, DPM2, DPM3, IGF1, IGF2, IGFALS,
IGFBP3, MAGT1, MAN2B2, MPDU1, MPI, NUS1, PGM1, RFT1, SRD5A3, SSR4, STT3A, STT3B, VMA12, VMA22

Disease: congenital disorder of glycosylation type I
A congenital disorder of glycosylation characterized by under-glycosylated serum glycoproteins.
Identifier: DOID:0050570
Synonyms: congenital disorder of glycosylation type 1
Parent terms: is a congenital disorder of glycosylation
Child terms with annotated genes: muscular dystrophy-dystroglycanopathy (limb-girdle) 15 type C (1); developmental and epileptic encephalopathy 36 (2); congenital disorder of glycosylation Ia (6); congenital disorder of glycosylation Iaa (1); congenital disorder of glycosylation Ib (1); congenital disorder of glycosylation Ic (1); congenital disorder of glycosylation Id (1); congenital disorder of glycosylation Ie (1); congenital disorder of glycosylation If (1); congenital disorder of glycosylation Ig (2); congenital disorder of glycosylation Ih (1); congenital disorder of glycosylation Ii (5); congenital disorder of glycosylation Ij (1); congenital disorder of glycosylation Ik (1); congenital disorder of glycosylation Il (3); congenital disorder of glycosylation Im (1); congenital disorder of glycosylation In (1); congenital disorder of glycosylation Ip (1); congenital disorder of glycosylation Iq (1); congenital disorder of glycosylation Ir (1); congenital disorder of glycosylation It (1); congenital disorder of glycosylation Iu (1); congenital disorder of glycosylation Iw (2); congenital disorder of glycosylation Ix (1); congenital disorder of glycosylation Iy (1); congenital disorder of glycosylation Icc (1); Congenital disorder of glycosylation, type 1DD (1); Congenital disorder of glycosylation, type 1EE (1)
